Organism: Homo sapiens
Source: Harmonizome dataset DisGeNET Gene-Disease Associations
Set type: disease
Association: gene-disease associations curated from genetic association studies
Measurement: genetic association by data aggregation from genome-wide association and other genetic association studies

Genes (8):
ACTB, CS, CXCL1, CXCL2, DDT, HSPD1, P3H3, TRIT1

Set: Typhus
A primary bacterial infectious disease that refers to a group of diseases, located_in endothelial cells of the small venous, arterial, and capillary vessels, has_material_basis_in Rickettsia bacteria, which are transmitted_by lice, transmitted_by fleas, and transmitted_by mites. (Human Disease Ontology, DOID_11256)
Link: https://www.disgenet.org/browser/0/1/0/C0041471
